Compound: PD140262
Species: Homo sapiens
Database: Probes & Drugs

Targets (12):
- CASP3 (caspase 3): biochemical pActivity 5.1
- SKA: biochemical pActivity 4.97
- M1AAP: biochemical pActivity 4.34
- NSD2 (nuclear receptor binding SET domain protein 2): biochemical pActivity 4.88
- ATG4B (autophagy related 4B cysteine peptidase): biochemical pActivity 4.92
- MCL1 (MCL1 apoptosis regulator, BCL2 family member): biochemical pActivity 4.69
- PLA2G1B (phospholipase A2 group IB): biochemical pActivity 5.08
- SENP6 (SUMO specific peptidase 6): biochemical pActivity 5.58
- SENP7 (SUMO specific peptidase 7): biochemical pActivity 4.51
- MAPT (microtubule associated protein tau): biochemical pActivity 4.95
- NS5B: biochemical pActivity 6.7
- SENP8 (SUMO peptidase family member, NEDD8 specific): biochemical pActivity 5.54
